PMC2749258__F3
Homo sapiens, Harmonizome dataset PFOCR Pathway Figure Associations 2024

Approaches to biomarkers in human colorectal cancer (Pathway Figure Optical Character Recognition, )

Study: PMC2749258
Link: https://pfocr.wikipathways.org/figures/PMC2749258__F3.html
Set type: pathway
Association: protein-pathway associations extracted from figures in published literature
Measurement: association by literature curation

Genes (26):
TCF7L2, RHOA, BMP4, CD44, TCF4, MMP26, PYGO2, DAB2, ERBIN, NRCAM, RUVBL1, WIF1, NLK, MXI1, LRP5, TAB1, USF2, MSH2, RUVBL2, ENC1, VEGFA, MMP7, GSK3B, APC, FRAT1,
CTNNB1
